# Interneuron, Undefined

Organism: Mus musculus
Source: CellMarker 2.0
Tissue: Undefined
Condition: normal

Marker genes (3):
- Gad2 (glutamic acid decarboxylase 2): experiment (PMID 30902100)
- Gad1 (glutamate decarboxylase 1): experiment (PMID 30902100)
- Sla6c1: experiment (PMID 30902100)

Cell Ontology: CL:0000099
Papers: EmptyDrops: distinguishing cell from empty droplets in droplet-based single-cell RNA sequencing data. Genome biology 2019 (PMID 30902100)
